Organism: Homo sapiens
Source: ChEA3 tissue library, liver
Content: genes co-expressed with the factor in samples of this tissue

Co-expressed genes (300):
SYTL3 FYN RASA2 SLAMF6 PARP8 KIR2DL4 CXCR4 APBA2 KLRD1 PVRIG PIK3IP1 CYTIP TXK FCMR YPEL1 ZDHHC20P1 TMIGD2 ZFP36L2 PRKCH TRBJ2-1 RUNX2 NCR1 RUNX3 TRGJP2 KLRF1
JAK1 TRBJ2-2 DUSP1 KLRC1 PTPRC LAX1 FSD1 ADGRE5 RASSF5 KLRK1 BTG1 CD96 RASAL3 RP11-167N4.4 SH2D1B SASH3 TRBJ2-4 KIR3DP1 EOMES GIMAP6 CCL3 ITK TRGV10 TNFSF8 CD53
TIGIT P2RX5 TRBC1 IL16 NLRC3 ACAP1 TRBJ1-1 RP11-95M15.2 TOMM20P2 IL2RB RP11-705C15.2 TRBJ1-4 PLCL2 RP4-742C19.12 CXCR6 TRBJ1-5 CMC1 ALOX5AP APOBEC3G RP11-1094M14.7 PTPRCAP PTGER4 AC013264.1 TRBJ1-3 SH2D2A
KIR2DL2 TRAF3IP3 THEMIS2 PTPN22 ARHGAP9 TSC22D3 CD247 SIPA1 KLRC4-KLRK1 HSH2D GZMOP DEF6 USP28 TMC8 GZMA ZFP36 TRGV9 AOAH RP11-277P12.6 RAC2 E2F3P1 PIK3R5 KLRB1 PTPN4 IKZF1
TRBJ2-7 SEPTIN1 TRGV7 CARD11 LCP1 SLA RASSF1 CD38 PTGDR PPP1R16B STK10 KLRC3 TRGJP1 LCK TRBJ2-3 LAT2 FOS EMB TRBJ2-2P S1PR5 TRBJ1-6 IFNL1 ITGB2 PWWP2AP1 ITGAL
CCND3 SIRPG ARHGAP45 TRGC1 GFI1 STAT4 IKZF3 LPXN ARHGAP30 AC004824.1 AC004824.2 DENND2D MATK SLFN12L GZMK TOX TRDJ1 TRGV8 IGHV1OR15-1 RP11-294C11.4 RP11-23J18.1 INPP4A NCR3 SYK GPR65
CCL4 TRAJ60 ARID5A PIK3CD RP11-402J7.2 PITPNC1 SLC20A1P2 RCSD1 CTD-2320J21.1 RASGRP1 CD160 RP11-182I10.2 SMAP2 FCRL6 ARAP2 AC024361.1 COLQ GPR68 TBC1D10C LINGO3 FCRL3 DUSP2 CD2 RP11-1252D15.1 CST7
INPP5D GIMAP1-GIMAP5 GPR171 ARHGAP25 CDK5R1 IL12RB2 RCBTB2 BCORP1 PYHIN1 GIMAP1 YWHAQP6 PSTPIP1 RHOH RP11-553L6.3 ZAP70 FGD3 WBP1LP1 JAKMIP1 CLEC2B GSAP IPCEF1 CORO1A KLRC2 ABI3 CD3E
CD244 CTSW RP11-686D22.10 RP11-452K12.6 DDX5 RGS1 S1PR4 GNGT2 BET1P1 AC079199.2 CYRIB H3-3B ARHGEF3 TMEM247 MYBL1 UBASH3A IL2RG TRBVB SLAMF7 PTGER2 RBL2 TCIRG1 TRBC2 FGR HCLS1
RP11-804M7.2 GNG2 ARF6 KLRC4 KLRG1 GU182338.2 GU182360.3 DOCK10 SAMD3 SRSF5 RP4-738P11.4 IL18RAP TRBJ2-5 GIMAP7 DENND1C LSM6P2 TRGC2 TRAJ48 NKG7 ARL4C RP11-493E3.2 RP11-1094M14.8 IRF8 RP11-75L1.6 CD7
GZMM RNF166 CARMIL2 GBP5 TXNIP RP11-848P1.7 TRGJP PRF1 CLDND1 TRAT1 TRBV16 RPL36P20 NFKBIA HLA-E MAP4K1 HMGB3P32 FTH1P22 KIR3DL2 LINGO2 MYO1F CD8A RP11-354B3.1 TRBJ1-2 HCST PARVG
TRAJ42 RP11-57A24.2 ARHGEF1 IL10RA CCDC69 FASLG SCML4 CD300A RP11-229C3.4 STK17A STK17B PPP1R15A MCTP2 RP11-693N9.2 RP1-107N3.2 MAT2B TAGAP MYO1G SLC4A10 TKTL1 MYLIP RPL38P4 TBX21 LSP1 SIGLEC7

Transcription factor: ETS1 (ETS proto-oncogene 1, transcription factor)
